Organism: Candida parapsilosis CDC317
Source: Gene Ontology annotations
Aspect: cellular component
Evidence codes: IEA electronic annotation

Genes annotated directly (1):
- ISY1 (Isy1p): part of, IEA

GO term: U2-type post-mRNA release spliceosomal complex
A spliceosomal complex that is formed following the release of the spliced product from the post-spliceosomal complex and contains the excised intron and the U2, U5 and U6 snRNPs.
Identifier: GO:0071008
Synonyms: major post-mRNA release spliceosomal complex; U2/U5/U6 snRNP complex; U2/U5/U6 tri-snRNP complex
Parent terms: is a U2-type spliceosomal complex; is a post-mRNA release spliceosomal complex
